Macrophage Rectum Human
Homo sapiens, Enrichr library CellMarker 2024

Set type: marker genes of a cell type
Resource: http://bio-bigdata.hrbmu.edu.cn/CellMarker/

Genes (9):
LYZ, IL1B, CXCL2, CST3, CD163, IL1RN, CXCL8, PLAUR, S100A8
